Transcription factor: Nelf-E (Negative elongation factor E)
Species: Drosophila melanogaster
Database: TFLink, small- and large-scale evidence

Targets (3374):
14, 14-3-3zeta, 18w, 18w-RA, 3, 312, a, a10, a6, Aats-gly-RB, Aats-lys-RC, Aats-val-RA, ab, Abca3, Abcd3, Abd-B, Abl, Abp1, abs, Ac13E, Ac76E, Acat2, Acbp1, Acbp2, AcCoAS,
Ace, Ack-like, Acox57D-p, Acsl, Acsl-RA, ACSL1, Act42A, Act5C, Actn, ACXD, Ada3, AdamTS-A, AdamTS-B, Adar, Adck5, Adf1, Adgf-A, Adgf-A2, AdipoR, adp, Adsl, Adss, Aduk, Ae2, Aef1,
AGBE, AGBE-RA, ago, AGO1, Ahcy, AhcyL1, AIMP1, Ak3, Akap200, akirin, Akr1B, Akt, Aladin, AlaRS, alc, Ald1, Aldh-III, Aldh-III-RE, Aldh-III-RI, Aldh7A1, Alg1, Alh, Alh-RI, Alhambra, AlkB,
Alp12, Alp4, alpha-Est1, alpha-Est10, alpha-Est7, alpha-Est9, alpha-Man-Ia, alpha-Man-Ib, alpha-Man-IIb, alpha-Spec, alpha4GT1, alphaTub84B, alt, amon, AMPdeam, Amph, Amun, amx, ana2, ana3, Ance, anchor, Ankle2, Ankrd49, anox,
Ant2, AnxB10, AnxB11, AnxB9, aop, aos, AOX1, AP-1mu, AP-1sigma, AP-1sigma-RA, AP-2sigma, Apc, Apc2, Apc2-RA, Apoltp, app, Aprt, Aps, apt, apt-RB, aqz, aralar1, Arc1, Arc42, Arf1,
Arf4, Arf6, ArfGAP1, ArfGAP3, Arfrp1, ArgRS-m, Arl2, Arl8, arm, armi, Arp1, Arp3, arr, Art8, Arv1, Asap, asf1, aSMase, AsnS, asp, Asph, AspRS-m, asrij, ast, asun,
Asx, Ate1, Atet, Atf3, Atg1, Atg17, Atg18b, Atg3, Atg5, Atg6, Atg8a, atl, atos, Atpalpha, ATPCL, ATPsynbeta, ATPsynC, ATPsynD, ATPsynF, Atu, aurB, aus, awd, Axn, axo,
Axud1, B4, B52, bab2, babo, Bacc, Baldspot, ball, Bap170, Bap55, barc, barr, baz, bbg, bbg-RC, BCAS2, Bcat, BcDNA.GH02340, BcDNA.GH02712, BcDNA.GH03108, BcDNA.GH05095, BcDNA.GH06193, BcDNA.GH06717, BcDNA.GH07466, BcDNA.GH07921,
BcDNA.LD22679, BckdhB, BCL7-like, bdg, bdwf, be, beat-IIIc, Best1, Bet1, beta-Man, beta-Spec, betaCOP, betaGlu, betaTub56D, betaTub60D, betaTub97EF, bgm, bib, BicD, Bicra, Bin1, bin3, bip1, bip2-RA, Bka,
Blos4, blot, blot-RB, blot-RC, blow, blow-RA, blow-RB, blw, BNIP3, bnl, boca, bocks, BOD1, boi, boi-RD, bol, bon, Boot, BORCS5, BORCS6, br, Br140, brat, brk, Brms1,
Brr2, bru-2-RE, bru-3-RA, bru2, bru3, brv3, brwl, bs, Bsg, bsk, BTBD9, BtbVII, Btk, btz, btz-RB, Bug22, bun, bves, bwa, Bx, by, bys, c(2)M, c12.1, c12.2,
C1GalTA, C3G, ca, Ca-alpha1T, cact, cactin, Cad86C, Cad87A, Cad96Ca, CadN, Cadps, CAH3, CalpA, CalpB, Calr, Cals, caly, Cam, cana, CanA-14F, CAP, Cap-H2, Cap-H2-RB, Cap-RA, caps,
capt, cas, CASK, caz, cbc, Cbp20, Golgin97, cbt, Ccdc56, Ccdc85, CCKLR-17D3, CCT2, CCT5, Cct5-RB, CCT8, CD98hc, CDase, Cdc14, Cdc42, Cdc50, Cdc7, Cdep, CdGAPr, cdi, cdi-RA,
Cdk7, cdm, Cds, ced-6, Cen, CenB1A, cenB1A-RB, CenG1A, Cerk, cert, cerv, Cfp1, Cftr, CG10011, CG10019, CG10057, CG10098, CG10139, CG10165, CG10209, CG10249-RJ, CG10344, CG10344-RA, CG10348, CG10353,
CG10353-RD, CG10365, CG10373-RA, CG10405, CG10431, CG10431-RA, CG10433, CG10444, CG10462, CG10466, CG10512, CG10512-RA, CG10516, CG10527, CG10555, CG10576, CG10581, CG10631, CG10646, CG10702, CG10702-RC, CG10727, CG10731, CG10731-RA, CG10737,
CG10738, CG10738-RA, CG1074, CG10764, CG10859, CG10863, CG1092, CG10947, CG10962, CG11034, CG1105, CG11050, CG11071-RA, CG11076, CG11089, CG11109, CG11164, CG11164-RA, CG11267, CG11293-RA, CG11352-RD, CG11357, CG11362, CG11367, CG11398,
CG11403, CG11417, CG11436, CG1146, CG11523, CG11563, CG11597, CG11597-RA, CG11638, CG11638-RA, CG11658, CG11674, CG11686, CG11699, CG11700, CG11737, CG11756, CG11779, CG11779-RA, CG11779-RB, CG11788, CG11790, CG11791, CG11825, CG11838-RB,
CG11844-RB, CG11859-RA, CG11870-RC, CG11872-RA, CG11873-RA, CG11883, CG11963-RB, CG11986, CG11999, CG12014-RA, CG12047, CG12065, CG12091, CG12099, CG12104, CG12128, CG12128-RA, CG12177, CG12182, CG12204, CG12213, CG12213-RB, CG12214-RB, CG12224, CG12224-RA,
CG12237, CG12290, CG12301, CG12384, CG12541, CG12560, CG12576, CG12608, CG12643, CG1265, CG12676-RA, CG12730, CG12769, CG12769-RB, CG12773, CG12783, CG12818, CG12851, CG12863, CG12863-RA, CG12935, CG12950-RA, CG12974, CG12991, CG13001,
CG13003, CG13004, CG13004-RA, CG13014, CG13032, CG13085, CG13124, CG1316, CG13204, CG13252, CG13334, CG13339, CG13339-RA, CG13366-RB, CG13369, CG13384, CG13384-RF, CG13398, CG13414, CG1344, CG13484, CG13501, CG13506, CG13531, CG13551,
CG13560, CG13560-RA, CG1360, CG13630, CG13631, CG13654, CG13698, CG13751, CG13762-RB, CG13784, CG13800-RA, CG13868, CG13886, CG13893, CG13895, CG13907, CG13917, CG13921, CG13921-RC, CG13928, CG13970, CG13970-RA, CG14005, CG14036, CG14036-RA,
CG14053, CG14053-RA, CG14073, CG14085, CG1418, CG14182, CG14200, CG14200-RA, CG14207, CG14207-RA, CG14223, CG14225-RA, CG14235-RA, CG14253, CG14339, CG14353-RA, CG14372-RB, CG14408, CG14408-RC, CG14411, CG14431, CG14438-RB, CG14440, CG14441, CG14446-RA,
CG14450, CG14450-RA, CG14478, CG14523-RA, CG14527-RA, CG14562, CG14610, CG14629, CG14641, CG14642, CG14646, CG14656-RA, CG14696, CG14696-RA, CG14710, CG14755-RA, CG14777, CG14778, CG14778-RA, CG14817, CG14856, CG14883, CG14903, CG14929-RA, CG14965,
CG14968, CG14982, CG14995, CG14995-RC, CG14995-RD, CG15082, CG15083, CG15097, CG15098, CG15117, CG15117-RC, CG1513, CG15208, CG15211, CG15335-RB, CG15347, CG15347-RB, CG15362, CG15365, CG15390, CG15460-RB, CG15460-RC, CG15465, CG15514, CG15528,
CG15533, CG15533-RA, CG15601, CG15609-RE, CG15611, CG15639, CG15717, CG1572, CG15739, CG15747, CG1575, CG15771, CG15784, CG15822, CG15828-RB, CG15861, CG15879, CG15922, CG1607, CG1622, CG1628, CG16718-RB, CG16751, CG16758, CG16758-RE,
CG1677, CG16804, CG16903, CG16936-RA, CG16970-RA, CG16972, CG16986, CG16989, CG17002, CG1703, CG17078, CG17090-RA, CG17124, CG17186, CG17207, CG17224, CG17264, CG17271, CG17292, CG17321, CG17327, CG17337-RA, CG17338, CG17364, CG1737,
CG17370-RC, CG17385, CG17508, CG17508-RA, CG17544, CG17625, CG1764, CG17646, CG17646-RA, CG17667-RB, CG17681, CG17681-RA, CG17691-RA, CG17691-RE, CG17691-RG, CG17721, CG17735-RB, CG17776, CG17816, CG17834, CG17838-RE, CG17838-RF, CG17928, CG17977, CG18048,
CG1809, CG1812, CG18135, CG18135-RA, CG18135-RC, CG18135-RD, CG18170, CG1824, CG18259, CG1840, CG1847, CG18547, CG18549, CG1910, CG1927, CG1943, CG1965, CG1998, CG2059, CG2162, CG2211, CG2247, CG2310, CG2611, CG2641,
CG2712, CG2747, CG2765, CG2767, CG2790, CG2807, CG2818, CG2841, CG2852, CG2865, CG2887, CG2889, CG2906, CG2907, CG2921, CG2930, CG2972, CG2991, CG30015, CG30016, CG30046-RB, CG30089, CG30099, CG30122, CG30122-RB,
CG30156, CG30346, CG3036, CG30377, CG30377-RA, CG3038, CG30394, CG30414-RA, CG30440, CG30460, CG30460-RA, CG30460-RB, CG30492, CG30492-RE, CG3061, CG3085, CG31038, CG31038-RC, CG3104, CG31075, CG31125, CG31141, CG31188, CG31211, CG31224,
CG31230, CG31287, CG31287-RA, CG31337, CG31367-RA, CG31381, CG31381-RA, CG31522, CG31522-RD, CG31548, CG31626, CG31626-RB, CG31635, CG31636-RA, CG31637, CG3164, CG3168, CG31688, CG31689, CG31705, CG31710, CG31717, CG31729, CG31763-RA, CG31777,
CG31793, CG31800, CG31807, CG31808-RC, CG31848, CG31848-RA, CG31886, CG31922, CG31955, CG31998, CG31998-RA, CG32043-RC, CG32066, CG32100, CG32147, CG32176, CG32221, CG32243, CG3226, CG32264, CG32264-RB, CG32264-RE, CG32264-RF, CG32276, CG32306-RD,
CG32313, CG32316, CG32365, CG32369, CG32425, CG32428, CG32428-RA, CG32452, CG32452-RB, CG32473, CG32473-RA, CG32473-RB, CG32473-RC, CG32512, CG32521-RA, CG32541-RA, CG32549-RA, CG32576, CG32626-RD, CG32638, CG32647, CG32679, CG32679-RA, CG32705, CG32717-RA,
CG32741-RA, CG32767, CG32767-RB, CG32782-RC, CG32813, CG32813-RC, CG32813-RD, CG32813-RE, CG32920, CG32955, CG32982, CG33017, CG33017-RB, CG33080, CG33111, CG33120, CG33138-RA, CG33144, CG33155, CG33170, CG33170-RA, CG33171-RE, CG33199, CG33217, CG33232-RA,
CG33256-RA, CG33298, CG33303-RA, CG33474, CG33474-RA, CG33484-RA, CG33523, CG33523-RD, CG33542-RA, CG33558-RA, CG33635, CG33635-RA, CG3364, CG33679, CG33679-RA, CG33691-RB, CG33695, CG33714-RA, CG3376, CG33791, CG33791-RB, CG3386, CG33932, CG33941, CG33960-RB,
CG34015, CG34022-RA, CG34126, CG34126-RB, CG34133, CG34136-RA, CG34150, CG34164, CG34288, CG34290, CG34310, CG34325, CG34330, CG34330-RA, CG34331, CG34331-RA, CG34339-RB, CG34346-RD, CG34347, CG34348, CG34352-RA, CG34359-RC, CG34370, CG34376, CG34396,
CG34417, CG34424-RA, CG3448, CG3594, CG3603, CG3609, CG3625, CG3652, CG3655, CG3698, CG3702, CG3704, CG3719, CG3726, CG3735, CG3744, CG3764, CG3770, CG3776, CG3829, CG3862, CG3894, CG3902, CG3909, CG3918,
CG3919, CG3961, CG40006, CG4022, CG4042, CG4080, CG4101, CG4199, CG42238, CG42238-RA, CG42240, CG42240-RA, CG42245-RA, CG42258, CG42260, CG42260-RA, CG42286-RA, CG42327, CG42331, CG42340, CG42353, CG42354, CG42363-RA, CG42388-RF, CG42389-RG,
CG42394, CG42488, CG42496, CG42497, CG42507, CG42524, CG42542, CG42663, CG42663-RB, CG4267, CG42671, CG42674, CG42694, CG42699, CG42709, CG42724, CG42747, CG4278, CG42788, CG42806-RB, CG4281, CG4286, CG4291, CG4294, CG4297,
CG4313, CG4318, CG43190, CG43346, CG4360, CG43658, CG43736, CG43759, CG43795, CG43845, CG43954, CG44004, CG44006, CG44085, CG44088, CG44194, CG44245, CG44286, CG44325, CG4455, CG44774, CG44838, CG4496, CG45049, CG45071,
CG45085, CG45087, CG45088, CG45092, CG45218, CG45263, CG45428, CG45544, CG4596, CG4598, CG4615, CG4619, CG46280, CG46281, CG4629, CG4630, CG46306, CG46309, CG46310, CG46311, CG46312, CG46314, CG46339, CG46385, CG46491,
CG4678, CG4733, CG4826, CG4829, CG4831, CG4860, CG4882, CG4914, CG4927, CG4942, CG4949, CG4970, CG4972, CG5001, CG5004, CG5026, CG5116, CG5134, CG5151, CG5180, CG5191, CG5196, CG5199, CG5214, CG5245,
CG5254, CG5276, CG5281, CG5339, CG5346, CG5364, CG5445, CG5455, CG5535, CG5541, CG5569, CG5577, CG5611, CG5676, CG5704, CG5707, CG5708, CG5746, CG5776, CG5808, CG5828, CG5835, CG5853, CG5885, CG5888,
CG5916, CG5946, CG5953, CG5958, CG5966, CG6006, CG6094, CG6126, CG6163, CG6191, CG6231, CG6287, CG6293, CG6294, CG6299, CG6310, CG6333, CG6340, CG6356, CG6424, CG6565, CG6656, CG6685, CG6761, CG6769,
CG6785, CG6847, CG6854, CG6891, CG6959, CG6983, CG6984, CG6985, CG7029, CG7044, CG7110, CG7130, CG7149, CG7156, CG7166, CG7168, CG7220, CG7227, CG7239, CG7272, CG7369, CG7378, CG7379, CG7394, CG7408,
CG7453, CG7458, CG7460, CG7484, CG7518, CG7523, CG7530, CG7536, CG7627, CG7656, CG7720, CG7728, CG7737, CG7744, CG7745, CG7791, CG7849, CG7879, CG7889, CG7900, CG7914, CG7920, CG7943, CG7963, CG7966,
CG7985, CG7991, CG8001, CG8003, CG8020, CG8026, CG8031, CG8032, CG8034, CG8036, CG8043, CG8051, CG8097, CG8155, CG8173, CG8180, CG8187, CG8229, CG8272, CG8281, CG8289, CG8298, CG8312, CG8314, CG8321,
CG8441, CG8446, CG8468, CG8478, CG8490, CG8507, CG8531, CG8547, CG8586, CG8620, CG8642, CG8671, CG8677, CG8726, CG8738, CG8778, CG8788, CG8810, CG8814, CG8839, CG8892, CG8908, CG8924, CG9003, CG9008,
CG9171, CG9205, CG9215, CG9216, CG9243, CG9257, CG9281, CG9300, CG9302, CG9328, CG9331, CG9332, CG9356, CG9360, CG9399, CG9406, CG9416, CG9436, CG9469, CG9480, CG9503, CG9547, CG9609, CG9626, CG9636,
CG9663, CG9667, CG9674, CG9727, CG9743, CG9795, CG9798, CG9875, CG9896, CG9921, CG9922, CG9932, CG9945, CG9967, chas, chb, Chchd2, Chd64, CheA56a, CheB42c, CheB42c-RA, cher, CHES-1-like, CHES-1-like-RA, CHES-1-like-RB,
chic, chif, chinmo, chk, CHKov1, ChLD3, chn, CHOp24, Chpf, Chro, Chsy, Cht2, CIAPIN1, cib, cic, cindr, Cip4, Cip4-RB, Cipc, Cirl, Ciz1, ck, Cka, CkIIalpha-i1, Cks85A,
Clbn, Clic, CLIP-190, Cln7, cmet, Cmpk, cnc, Cndp2, cnk, cnn, cno, Col4a1, colt, comm, comm2, Con, Coop, Coprox, Coq9, cora, CoRest, corn, coro, cort, Cortactin,
corto, cos, Cox17, COX6B, COX7A, COX7AL, COX7C, COX8, Cp110, Cp110-RC, cpa, Cpes, Cph, cpo, Cpr, Cpsf5, crc, CrebA, CrebB, crim, CRMP, crp, Crtc, Csk, CSN1b,
CSN4, CSN7, CSN8, CstF64, ct, CT19744, CtBP, ctp, Ctps, ctrip, CtsB, CtsK1, CtsL1, cu, cue, Cul5, Cul6, cv-2, cv-c, cv-d, cwo, CycB3, CycD, CycG, CycH,
CycH-RA, Cyfip, Cyp4ad1, Cyp4e2, Cyp6a2, Cyp6a20, Cyp6a22, Cyp6a23, Cyp6a8, Cyp6a9, Cyp6d4, Cyp6v1, Cyp9c1, cype, Cypl, cyr, Cyt-b5-r, Cyt-c-d, Cyt-c-p, Cyt-c1, D1, D12, D2hgdh, Dab, Dad,
Dad1, dah, dally, dan, dap, Dap160, daw, Daxx, Dbct, dbe, dbeta3GnT, dbo, dbr, Dcp-1, DCP2, Dcr-1, DCTN2-p50, Deaf1, Debcl, Desat1, Det, Df31, Dg, Dgk, dgo,
Dgp-1, dgt3, dgt6, Dh44-R2, Dhit, dia, Diap1, Dic1, did, Diedel, Dif, dikar, DIP-epsilon, DIP1, DIP1-RB, DIP2, disco, dl, Dlc90F, dlg1, Dlg5, Dlic, Dll, dlp, dlt,
dm1, Dmel\CG30456, dmGlut, dmt, Dmtn, DnaJ-1, DnaJ-H, DnaJ-H-RB, dnc, dnk, dnr1, dnt, Doa, dock, Dok, dom, Dora, dos, Dp1, dp22, DPCoAC, Dph4, Dph5, Dpit47, dpp,
DppIII, dpr1, dpr19, dpr8, Drak, Drat, drd, dre4, Dredd, Drep1, Drep4, drk, drl, drn, dro6-RA, Droj2, Dronc, drongo, drongo-RC, drongo-RE, Drp1, drpr, Drsl6, Dscam1, Dsor1,
Dsp1, dtn, DUBAI, Duox, dup, dve, Dyb, Dyb-RC, Dyrk2, Dyrk3, Dys, E(Pc), e(r), E(spl)m2-BFM, E(spl)m3-HLH, E(spl)mbeta-HLH, e(y)3, E23, E2f1, E3, eas, east, east-RB, Eb1, Eb1-RA,
Eb1-RF, ebd1, ebd2, ec, Echs1, eco, EcR, Ect3, ed, ed-RA, Edc3, edl, EDTP, eEF1alpha1, eEF1delta, eEF1gamma, eEF5, eEFSec, Efa6, eff, eg, egl, egr, Ehbp1, eIF1,
eIF2Bdelta, eIF2Bepsilon, eIF2beta, eIF2gamma, eIF3a, eIF3b, eIF3h, eIF3i, eIF4A, eIF4G2, eIF4H1, eIF5, Eip63E, Eip63F-1, Eip74EF, Eip75B, Eip78C, elav, elB, elfless, Elp6, Elys, emc, EMC2A, EMC3,
EMC5, EMC7, EMC8-9, emp, ena, EndoA, Eno, enok, enok-RA, Ephrin, eRF1, eRF3, Ero1L, esc, esg, Esyt2, et, Ets21C, Evi5, ex, exd, Exn, exu, eya, Faa,
fabp, Faf2, fal, fand, fas, fas-RA, Fas2, Fas3, FASN1, fat-spondin, Fatp1, Fatp3, fax, fbp, FER, Fer1HCH, Fer1HCH-RB, Fer2LCH, fh, Fhos, Fib, Fibp, Fili, Fili-RC, Fim,
Fim-RC, Fim-RD, Fit1, fj, Fkbp14, Fkbp39, Fkbp59, flfl, fln, flw, Fmo-2, Fmr1, fng, fog, fok, for, form3, form3-RA, foxo, fra, fra-RA, fray, frc, Frl, fru,
fry, Fs, fs(1)h, Fs(2)Ket, ftz-f1, fu, Fuca, FucTB, Fum1, Fur1, fus, fuz, fwd, fwe, fz, fz2, fz3, fzr, g, G9a, Gabat, Gadd45, Gale, galla-1, Galphaf,
Galphai, Galphao, GAPcenA, Gapdh2, gas, GATAd, gb, Gbeta13F, Gbs-70E, Gbs-76A, GC1, gce, gce-RA, Gclc, Gclm, gcm, Gdap2, Gdh, Gdi, GEFmeso, gek, geko, Gel, gem, Gfat2,
Ggamma1, ghi, GIIIspla2, GILT1, gish, gkt, GLaz, GLaz-RA, GlcAT-P, GlcAT-S, Gle1, glec, Gli, glo, glob1, GLS, Glt, GluProRS, Glut4EF, Glycogenin-RB, Glyp, GlyRS, GM130, Gmap, GMF,
Gnmt, Gnpat, Gnptab, gol, Golgin245, Golgin84, Got2, Got2-RA, Gp150, Gp150-RC, Gp210, Gp93, Gpdh1, gpp, Gprk2, Gr5a, Gr97a, Grasp65, Grip, grk, GrlHz, gro, Grp170, gry, gry-RB,
gs, Gs1, Gs1l, GstD1, GstD3, GstD4, GstD7, GstE1, GstE10, GstE11, GstE12, GstE14, GstE2, GstE3, GstE8, GstO1, GstO2, GstO3, GstS1, GstT3, GstT4, Gtp-bp, Gtpx, Gug, gukh,
GYC, Gyc76C, Gyg, H, ham, hang, hbs, hbs-RB, HBS1, hbt, HDAC1, HDAC6, HDAC6-RB, heca, hdly, hdm, Hel89B, Hem, HemK1, hep, heph, HERC2, Hers, Hex-A, Hexo2,
hfp, hid, Hil, HINT1, HIP, HIP-R, HipHop, Hipk, HIPP1, His2Av, His3.3A, His3.3B, His4:CG31611, hlk, Hmbs, Hmgcr, HmgD, Hmgs, Hml, Hmt-1, Hmt4-20, Hmu, Hmu-RA, Hnf4, Ho,
hoip, homer, homer-RB, how, HP5, HP5-RB, Hph, hppy, HPS4, Hr3, Hr38, Hr39, Hr4, Hr78, Hrb27C, Hrb87F, Hrb98DE, hrm, Hs6st, Hsc70-3, Hsc70-4, Hsc70-5, Hsf, Hsl, Hsp110,
Hsp22, Hsp23, Hsp26, Hsp60A, Hsp67Bc, Hsp68, Hsp70Ba, Hsp83, hts, Hus1-like, hwt, hyd, Hydr1, Hyls1, hzg, ich, ics, Ide, Idgf2, Idgf3, Idgf6, Idh, Idh-RC, Idh3a, Idh3b,
Ids, if, ifc, Ifrd1, IFT52, ihog, IleRS, Ilp6, Ilp8, imd, Imp, ImpL2, inaE, inc, Incenp, Indy, ine, Inos, INPP5E, InR, insc, IntS2, IntS3, IntS4, IntS6,
Invadolysin, Inx2, IP3K1, IP3K1-RA, IP3K2, Ip6k, IPIP, iPLA2-VIA, Ipo9, Ir-RC, Irc, ire-1-RC, Ire1, Irk1, Irp-1B, IRSp53, Isha, Iswi, ITP, itpl1, itpl2, Itpr, jar, Jasper, jb,
jdp, Jhbp1, Jhe2, Jheh1, Jheh2, JhI-21, JhI-26, jigr1, JIL-1, jim, jing, JMJD7, jog-RB, jub, jumu, Jupiter, jvl, Jwa, kal-1-RA, Kal1, Kank, Kap-alpha3, Kap3, Karl, Karl-RB,
kat80, kay, kcc, Kcmf1, KCNQ, KCNQ-RE, KdelR, Kdm2, Kdm4A, Kdm4B, Kdm5, kdn, Keap1, kek1, kek1-RA, kek5, ken, kermit, Khc, kibra, kirre, kirre-RA, kis, kis-RA, kis-RC,
klar, klg, Klp10A, Klp3A, Klp64D, Klp67A, Klp98A, klu, kmr, ko, koi, koi-RA, koko-RF, KP78a, KP78b, Kpc1, Kr-h1, kra, kraken, kri, Krn, KrT95D, kst, kto, kug,
kuk, kuk-RB, kune, kuz, l(1)G0196, l(1)G0289, l(1)G0320, l(1)G0469, l(2)05287, l(2)dtl, l(2)k01209, l(2)k04810, l(2)k09848, l(2)k09913, l(2)tid, l(3)04053, l(3)05822, l(3)07882, l(3)76BDm, l(3)82Fd-RB, l(3)82Fd-RG, l(3)82Fd-RJ, l(3)82Fd-RM, l(3)82Fd-RN, l(3)82Fd-RQ,
l(3)87Df, l(3)L1231, l(3)neo38, L2HGDH, La, Lac, lace, lama, LamC, Lamp1, LanA, LanB1, LanB2, lap, Lar, lark, larp, Las, Lasp, lawc, lbk, lbk-RA, lbm, Lcp9, Ldh,
Leash, levy, Lhr, lic, lig, lili, lilli, Lim1, lin-28, lin-52, Lint-1, Lipt1, Lk6, LKRSDH, LManI, LManII, lmgA, lmgB, Lmpt, lncRNA:CR32368, Lnpk, loco, lola, lost, Lpin,
LpR2, lqf, Lrch, LRP1, LRR, Lrr47, Lsd-2, LSm1, Lsm12a, Ltn1, luna, LysRS, lz, m-cup, M6, M7BP, mab-21, mAcon1, Mad, maf-S, Magi, mahe, mam, mamo, mamo-RC,
Map205, MAPk-Ak2, Marf1, mars, Mat89Ba, Max, mbc, mbc-RA, mbl, Mbs, Mbs-RA, Mcm5, Mcm6, MCPH1, Mcr, Mct1, MCTS1, MCU, mdu, mdy, Mec2, Med, MED14, MED15, MED25,
MED26, MED27, MED9, Mef2, mEFTu1, mei-38, mei-9, mei-W68, Meics, Mekk1, Meltrin, Membrin, Men, Men-b, MEP-1, Mes2, meso18E, MESR3, MESR4, MESR4-RB, Mettl3, mew, mfas, mfas-RG, mfas-RJ,
mfas-RK, mfas-RO, Mfe2, mfr, mfrn, MFS10, MFS3, Mgat2, mgl, mgr, Mgstl, Mgstl-RA, Mhcl, mib2, Mic26-27, Mical, MICAL-like, milt, mim, Mio-RE, mip130, mip40, miple2, mirr, Mitofilin,
MKP-4, Mkp3, Mks1, Mlc-c, mld, mld-RA, mlt, Mmp1, Mmp1-RC, Mmp1-RD, Mmp2, Mms19, mmy, mnd, mnd-RE, Mnr, Mnt, Mob2, Mob4, Mocs1, Mocs2A, Mocs2B, mod(mdg4), Moe, mol,
Mondo, mor, Mp, MP1, Mrgn1, mri, mrn, MRP, Mrp4, mRpL17, mRpL33, mRpL34, mRpL35, mRpL42, mRpL48, mRpL53, mRpS14, mRpS16, mRpS21, mRpS22, mRpS31, mRpS35, mRpS6, Msh6, msi,
msi-RB, msk, msn, Msp300, MsrA, Mst57Dc, MTA1-like, mtd, MTF-1, mtgo, mth, Mthfs, mthl1, mthl2, mthl3, mthl5, mthl7, Mtl, Mtp, Mtpalpha, mts, mtTFB1, mub, mura, mura-RC,
mus101, mus101-RA, mus201, mus304, mus81, Mvb12, Mvd, mwh, Myb, Myc, Myd88, myo, Myo31DF, Myo61F, MYPT-75D, mys, N, Naa20A, Naam, Nab2, Nacalpha, nAChRbeta3, NaCP60E, nAcRbeta-21C-RB, Nadk1b,
Nadk2, Nadsyn, Naglu, nahoda, nahoda-RB, Nap1, NAT1, Naxe, Nbr, Ncc69, ncd, Ncoa6, ND-20, ND-23, ND-49, ND-51, ND-B17.2, ND-MWFE, ND-SGDH, Ndae1, Ndf, Ndfip, nebu, Nedd4, nej,
Nelf-A, Nelf-E, nemy, Neos, Nepl19, Nepl20, Nepl21, Nepl4, nero, NetA, NetB, neur, Nf-YB, NFAT, Nhe3, NK7.1, NKAIN, nkd, Nlp, nmd, Nmd3, Nmdar1, nmo, Noa36, noc,
Noc1, nocte, noi, nord, nord-RA, norpA, Nost, not, Not1, Not1-RE, Not11, Not3, NP15.6, Npc1a, Npc2a, Nplp2, nrm, Nrt, nrv1, nrv2, nsl1, Nt5b, NT5E-2, Ntan1, Ntf-2,
Ntf-2r, NTPase, NtR, NtR-RA, Nuak, nudC, nuf, nuf-RB, Nufip, Nufip-RA, numb, Nup205, Nup35, Nup358, Nup58, Nup75, Nup93-1, Nup98-96, nvy, nxf2, Nxf3, O-fut2, oaf, Oat, Oatp74D,
ocm, Ocrl, Octbeta2R, Oda, Ogdh, ogre, olf186-M, olf413, omd, ome, Or71a, Orcokinin, Orct, ORF1, orion, osi, osp, otk, otk2, out, ova, oys, p, p120ctn, p120ctn-RA,
p130CAS, p130CAS-RA, p38b, p8, Pa1, pAbp, Paics, pain, Paip2, Pak, Pak3, Pal1, pan, PAN2, PAN3, papi, Papss, Papss-RD, par-1, pasi2, path, Patr-1, Patronin, Pax, Pax-RF,
pbl, PCB, Pcf11, Pcf11-RA, Pcif1, Pcl, PCNA, pcs, pcx, Pdcd4, Pde11, Pde6, Pde8, Pde9, pdgy, Pdha, Pdhb, Pdi, Pdk1, pdm3, Pdss2, peb, peg, PEK, pelo,
pen-2, peng, Pep, Pepck, pes, Pex10, Pex16, Pex19, Pex23, Pex3, Pez, Pez-RA, Pfdn2, Pfrx, Pfrx-RA, pgant10, Pgant5, Pgant9, Pgd, Pgk, PGRP-LC, PGRP-LD, PGRP-LE, PGRP-LF, PGS1,
ph-d, ph-d-RB, ph-p, PH4alphaEFB, Phae1, Phb2, pic, pico, Piezo, Pif1, PIG-F, PIG-N, PIG-V, pigs, Pino, pins, pippin, pirk, Pisd, pita, pix, pk, Pka-C1, Pka-R2, pkaap,
PKD, Pkn, Plc21C, Pld, Pli, pll, Plod, Plp, plu, plum, Pmi, PNKP, Pnn, PNPase, pns, pnt, pnut, PNUTS, pod1, poe, polo, PolQ, Polr1D, Polr1F, Polr2A,
Polr2C, Polr2F, Polr3B, Polr3I, polybromo, polybromo-RA, PolZ1, PolZ2, Pop4, porin, POSH, PP2A-B'-RC, PP2A-B'-RK, Pp4-19C, Ppa, ppan, Ppcdc, ppk12, ppk29, Ppn, PPP4R2r, PQBP-1-RA, PQBP1, prage, Prat,
pre-mod(mdg4)-B, pre-mod(mdg4)-G, pre-mod(mdg4)-H, pre-mod(mdg4)-I, pre-mod(mdg4)-J, pre-mod(mdg4)-K, pre-mod(mdg4)-L, pre-mod(mdg4)-P, pre-mod(mdg4)-T, pre-mod(mdg4)-Z, Prestin, Prestin-RA, PRL-1, prominin-like, Prosalpha2, Prosalpha6, Prosap, Prosbeta1, Prosbeta4, Prosbeta5, Prosbeta7, Prp16, Prp18, Prp3, Prp31,
Prp40, Prp5, Prps, Prx2, Prx5, Prx6005-RA, Prx6a, Prx6b, Prx6c, ps, ps-RK, Psa, Psa-RA, Psa-RC, Psc, Psf3, psq, Pss, pst, pst-RE, ptc, pths, PTP-ER, Ptp10D, Ptp4E,
Ptp4E-RC, Ptp61F, Ptp69D, Ptp99A, Ptpmeg, Ptpmeg2, Pu, puc, pum, puml, Pur-alpha, Pus1, Pvf2, Pvf3, Pvr, Pvr-RA, Pvr-RF, px, px-RC, pxb, Pxn, pyd, pyd-RJ, PyK, pyr,
pzg, QC, qkr54B, qkr58E-1, qkr58E-2, Rab2, Rab21, Rab21-RC, Rab32, Rab40, Rab5, Rab6, Rab9, RabGGTb, Rac1, Rac2, Rack1, Rad23, rad50, Rae1, Rala, RalGPS, Ranbp21, Rap1, Rap2l,
RapGAP1, ras, Ras64B, RasGAP1, raskol, Rassf, Rat1, rau, Ravus, raw, rb, Rbbp5, Rbfox1, Rbp2-RB, Rbp6, Rcd-1, Rcd2, Rchy1, rdgA, rdgB, rdgBbeta, Rdh1, rdo, rdo-RA, rdog,
rdx, rec, RecQ5, RecQ5-RB, red, ReepA, ReepB, Ref1, REG, Reg-2, Reg-5, regucalcin, regucalcin-RD, rempA, REPTOR, RfC38, rg, Rga, Rgk1, Rgl, rgn, rgr, rgr-RA, Rh4, Rhau,
rhea, rhea-RA, Rheb, rho, rho-4, rho-7, RhoGAP15B, RhoGAP15B-RB, RhoGAP18B, RhoGAP18B-RD, RhoGAP19D, RhoGAP68F, RhoGAP71E, RhoGAP93B, RhoGEF3, RhoL, RhoU, rictor, Rilpl, Rim2, RIOK2, Rip11, Ripalpha, Rlb1, RluA-1,
Rm62, RN-tre, RNASEK, rngo, RnpS1, RnrL, ro, robo-RB, robo1, robo2, Roc1a, Roe1, rogdi, roh, Rok, rols, Rop, roq, rost, RPA1, RPA2, Rph, RpL10, RpL10Ab, RpL11,
RpL13A, RpL14, RpL15, RpL15-RB, RpL18, RpL18A, RpL19, RpL22, RpL23, RpL24, RpL24-like, RpL26, RpL27, RpL27A, RpL28, RpL3, RpL30, RpL32, RpL37-1, RpL39, RpL4, RpL40, RpL41, RpL5, RpL7,
RpL7-like, RpL8, RpL9, RpLP0, Rpn1, Rpn10, Rpn11, Rpn13, Rpn2, Rpn8, Rpn9, Rpp20, RpS10b, RpS11, RpS12, RpS13, RpS14a, RpS14b, RpS15, RpS15Aa, RpS15Ab, RpS16, RpS17, RpS18, RpS19a,
RpS19b, RpS2, RpS20, RpS21, RpS25, RpS28a, RpS28b, RpS29, RpS3, RpS3A, RpS4, RpS5a, RpS6, RpS7, RpS9, Rpt6, Rrp42, Rrp46, Rrp47, Rsbp15, rst, RtGEF, Rtnl1, Rtnl1-RD, rtv,
rut, rux, RyR, S, S6KL, Saf-B, Sam-S, SamDC, Samuel, sano, Sap130, Sar1, Sara, Sarm, sba, Sbat, sbb, Sc2, Sc2-RA, sca, SCaMC, Scamp, SCAP, scat, scf,
Scgbeta, schlank, scramb2, scrib, scrt, Scsalpha2, ScsbetaA, scyl, sd, sda, Sdb, Sdc, SdhC, sdk, sdt, sdt-RB, sea, Sec16, Sec23, Sec24CD, Sec61alpha, Sec61beta, Sec61gamma, SecS, sei,
SelG, Sema1a, Sema1b, Sema2b, Sema5c, senju, Sep4-RG, Septin2, Septin4, Ser, Serinc, sesB, Sesn, Set2, Set8, Setd3, sev, Sf3a1, Sf3b1, Sf3b3, Sf3b6, sfl, Sfp26Ad, Sfxn1-3, sgg,
Sgt, Sh3beta, Shc, shd, shep, shf, shg, shi, Shmt, shn, shn-RC, shot, Shrm, shtd, sicily, sick, side-IV, side-VII, Sik3, sima, simj, Sin3A, sip2, sip2-RC, sip2-RD,
sip3, Sirt1, Sirt2, Sirup, SK, Sk2, skd, SKIP, SkpA, sktl, sky, Slc45-1, SLC5A11, Slh, sli, Slik, slim, SLIRP1, SLIRP2, slmo, slv, sm, smal, SmB, SMC1,
SMC3, SmD1, SmD2, SmD3, smo, Smox, smp-30, Smr, Smu1, Smyd5, sn, Snap24, Snap29, SNF4Agamma, sno, Snoo, Snoo-RD, Snp, snRNP-U1-C, SNRPG, sns, sns-RA, Snx27, so, Sobp,
Socs16D, Socs16D-RA, Socs36E, Sodh2, sofe, sog, sol, Son, sov, Sox102F, Sox15, SoxN, sp3, Sp7, SPARC, spdi, SpdS, Spec2, spen, spg, spi, spict, spin, spir, spirit,
Sply, Spn, Spn-RA, Spn27A, Spn28Dc, Spn42Da, Spn42Db, Spn42Dc, Spn55B, Spn88Ea, Spn88Eb, SPoCk, SPoCk-RC, spoon, Spp, SppL, Spred, spri, sprt, Sps2, Spt, Spt-I, spt4, Spt6, spz,
sqd, sqh, Sqor, squ, sqz, sr, sra, Src64B, SREBP, Srp14, Srp14-RB, Srp19, Srp54, Srp68, Srp72, Srp9, SRPK, SRPK-RA, SRPK-RB, SRPK-RC, srw, Ssb-c31a, Ssdp, Ssdp-RB, Ssl1,
ssp2, SsRbeta, sstn, St3, sta, stai, stai-RB, Stam, Stat92E, stau, step, stg, sti, Stim, Sting, Strica, Strip, stv, stwl, stx, sty, Su(H), su(sable), Su(Tpl), Su(var)2-10,
Su(var)2-10-RG, Su(var)2-10-RI, Su(var)2-HP2, Su(var)205, Su(var)3-7, Su(var)3-9, Su(z)2, subdued, sug, Sulf1, Sumo, sut1, Svil, svr, Swip-1, Sxl, Syb, syd, Syn2, Syn2-RE, Synd, syndapin, Syp, Sys1, Syt14,
Syx13, Syx16, Syx18, Syx1A, Syx7, t, T48, Tab2, tacc, tacc-RA, tacc-RE, Taf11, Taf12, TAF1B, Taf2, Taf3, Taf4, Taf8, tai, tai-RA, Tailor, Taldo, tamo, Tango1, Tango14,
Tango2, tant, Tao, tapas, tara, Tbc1d22, TBC1D23, Tbcb, Tbh, TBPH, Tctp, Tdg, Tdrd3, tea, tefu, tei, Ten-a, Ten-m, Tep2, Tep4, TepIV-RA, Tes, Tet, tey, Tfb1,
Tfb4, TfIIA-L, Tgi, Thd1-RA, THG, tHMG1, Thor, Tig, Tim10, Timp, Tina-1, tinc, Tis11, tkv, tkv-RA, tkv-RC, Tl, Tlk, tlk-RC, Tm1, Tmem214, TMEM216, Tmep, Tmhs, TMS1-RA,
tna, tna-RB, Tnpo, Tnpo-SR, Tob, toc, toc-RF, tok, Toll-7, Tollo, Tom20, Tom7, Tomosyn, Top1, Top3beta, tou, toy, Tpi, TppII, Tpr2, Tpst, Traf4, Traf6, tral, TRAM,
trbd, trbl, Trc8, Tre1, Treh, trem, Trf2, Trim9, trio, trio-RA, trio-RE, Trl, Trmt6, trn, trn-RA, trol, Trpm, trsn, trx, Trx2, Trxr1, tsh, Tsp42Ed, Tsp42Ee, Tsp42Ef,
Tsp42El, Tsp66E, Tsp96F, tsr, Ttc7, Ttd14, ttk, TTLL12, TTLL5, ttv, tud, Tudor-SN, tum, tun, Tusp, Tusp-RC, tutl, tweek, twr, tws, twz, Txl, tyn, tzn, U4-U6-60K,
Uba2, Uba3, Ubc2, UbcE2H, UbcE2M, Ubi-p5E, Ubi-p63E, ubl, UBL3, Ubr1, Uev1A, Ufl1, Ufm1, UGP, UGP-RE, Ugt302C1, Ugt35A1, Ugt35C1, Ugt37D1, Ugt49B1, Ugt50B3, Ugt86Dd-RB, UK114, Unc-115a, unc-5,
Unc-76, und, unk, Unr, upd2, upd3, UQCR-C2, UQCR-Q, ush, usp, Usp10, Usp14, Usp16-45, Usp47, Usp7, Uvrag, uzip, ValRS, vari, vari-RB, Vav, veil, veli, velo, Veneno,
Vha100-1, Vha100-2, Vha13, Vha16-1, Vha16-5, Vha36-1, Vha44, Vha68-2, VhaAC45, VhaM9.7-b, vib, vig2, vimar, Vinc, vir-1, vkg, vkg-RA, vlc, Vml, vn, Vps13, Vps16A, Vps24, Vps26, Vps33B,
Vps45, Vps52, Vps60, Vps8, vri, Vrp1, Vrp1-RE, vsg, Vsp37A, Vti1b, wac, wake, wash, wb, wb-RB, wcy, wdb, wde, wdn, wdp, Wdr33, Wdr62, Wdr92, wds, wech,
wgn, whd, wit, wls, wmd, wnd, Wnt5, wrd, Wsck, wuho, wun, wun2, wupA, X11L, x16, Xe7, xit, xmas, XNP, Xrcc2, Xrp1, yata, yellow-c, yellow-f2, yem,
yin, yip2, Ykt6, YME1L, yuri, Zdhhc8, zetaCOP, zetaCOP-RA, zfh1, zfh2, Zfrp8, Zfrp8-RA, Zif, zip, Zip102B, Zip48C, Zip99C, Ziz, Zn72D, ZnT41F, ZnT49B, ZnT77C, zormin, Zw
